# UDP-N-acetylglucosamine biosynthetic process

Organism: Arabidopsis thaliana
Source: Gene Ontology annotations
Aspect: biological process
Evidence codes: IBA biological aspect of ancestor; IEA electronic annotation

The chemical reactions and pathways resulting in the formation of UDP-N-acetylglucosamine, a substance composed of N-acetylglucosamine, a common structural unit of oligosaccharides, in glycosidic linkage with uridine diphosphate.

Genes annotated directly (4):
- UGP3 (UDP-glucose pyrophosphorylase 3): involved in, IBA
- GNA1 (glucose-6-phosphate acetyltransferase 1): involved in, IEA
- AT5G46420 (16S rRNA processing protein RimM family): involved in, IBA
- USP (UDP-sugar pyrophosphorylase): involved in, IBA

Genes annotated directly: involved in, IBA; IEA (4):
- DRT101 (phosphoglucosamine mutase-like protein)
- GFAT (putative glucosamine-fructose-6-phosphate aminotransferase)
- GlcNAc1pUT1 (N-acetylglucosamine-1-phosphate uridylyltransferase 1)
- GlcNAc1pUT2 (N-acetylglucosamine-1-phosphate uridylyltransferase 2)

Identifier: GO:0006048
Synonyms: UDP-GlcNAc biosynthesis; UDP-GlcNAc biosynthetic process; UDP-N-acetylglucosamine anabolism; UDP-N-acetylglucosamine biosynthesis; UDP-N-acetylglucosamine formation; UDP-N-acetylglucosamine synthesis
Parent terms: is a UDP-N-acetylglucosamine metabolic process; is a nucleotide-sugar biosynthetic process; is a amino sugar biosynthetic process
